immunodeficiency with hyper-IgM type 2
Homo sapiens, Rat Genome Database disease ontology annotations

A hyper IgM syndrome that is characterized by normal or elevated serum IgM levels with absence of IgG, IgA, and IgE, resulting in a profound susceptibility to bacterial infections that has material basis in homozygous or compound heterozygous mutation in the AICDA gene on chromosome 12p13.

Identifier: DOID:0060758
Synonyms: activation-induced cytidine deaminase deficiency; AID deficiency; HIGM2; HIGM2 syndrome; hyper IgM immunodeficiency syndrome type 2; hyper IgM syndrome 2
Parent terms: is a autosomal recessive disease; is a hyper IgM syndrome; is a Hypergammaglobulinemia
Evidence codes: IAGP association of genotype and phenotype; ISS sequence or structural similarity

Genes annotated directly (1):
- AICDA (activation induced cytidine deaminase): IAGP from ClinVar; IAGP from OMIM; IAGP from ClinVar PMID:11007475; 15 more
